Organism: Homo sapiens
Source: Harmonizome dataset PFOCR Pathway Figure Associations 2024
Set type: pathway
Association: protein-pathway associations extracted from figures in published literature
Measurement: association by literature curation

Genes (8):
CCNE1, MDM2, BCL2, CDC25A, TP53INP1, MYC, ATM, AATF

Gene list: PMC2778015__F3
Master regulator miRNA of oncogenic and tumor suppressor (Pathway Figure Optical Character Recognition, )
Study: PMC2778015
Link: https://pfocr.wikipathways.org/figures/PMC2778015__F3.html
